Disease: Critical Illness
Species: Homo sapiens
Database: Comparative Toxicogenomics Database
Identifier: MESH:D016638

Marker or mechanism genes (4):
- ABO (ABO, alpha 1-3-N-acetylgalactosaminyltransferase and alpha 1-3-galactosyltransferase): PMID 32558485
- CYP19A1 (cytochrome P450 family 19 subfamily A member 1): PMID 16670151
- KDM1A (lysine demethylase 1A): PMID 22493729
- LZTFL1 (leucine zipper transcription factor like 1): PMID 32558485, 32998156
